# BIOCARTA_CHREBP_PATHWAY

Organism: Rattus norvegicus
Source: MSigDB C2, Enrichment Map gene sets
Note: members projected from human orthologs

Genes (14):
Prkab2, Prkar1b, Prkaa2, Prkab1, Prkacb, Ppp2ca, Prkag2, Prkag3, Adcy1, Prkaa1, Prkar2a, Acsbg1, Prkag1, Prkar2b
